Gene set: Deposition of new CENPA-containing nucleosomes at the centromere
Species: Homo sapiens
Database: Harmonizome dataset Reactome Pathways 2024
Link: https://reactome.org/PathwayBrowser/#/R-HSA-606279
Set type: pathway
Association: protein-pathway associations from curated pathways
Measurement: association by literature curation

Genes (53):
- CENPA (centromere protein A)
- CENPC (centromere protein C)
- CENPH (centromere protein H)
- CENPI (centromere protein I)
- CENPK (centromere protein K)
- CENPL (centromere protein L)
- CENPM (centromere protein M)
- CENPN (centromere protein N)
- CENPO (centromere protein O)
- CENPP (centromere protein P)
- CENPQ (centromere protein Q)
- CENPS-CORT (CENPS-CORT readthrough)
- CENPT (centromere protein T)
- CENPU (centromere protein U)
- CENPW (centromere protein W)
- CENPX (centromere protein X)
- H2AB1 (H2A.B variant histone 1)
- H2AC14 (H2A clustered histone 14)
- H2AC18 (H2A clustered histone 18)
- H2AC20 (H2A clustered histone 20)
- H2AC4 (H2A clustered histone 4)
- H2AC6 (H2A clustered histone 6)
- H2AC7 (H2A clustered histone 7)
- H2AJ (H2A.J histone)
- H2AX (H2A.X variant histone)
- H2AZ2 (H2A.Z variant histone 2)
- H2BC1 (H2B clustered histone 1)
- H2BC11 (H2B clustered histone 11)
- H2BC12 (H2B clustered histone 12)
- H2BC12L (H2B clustered histone 12 like)
- H2BC13 (H2B clustered histone 13)
- H2BC14 (H2B clustered histone 14)
- H2BC15 (H2B clustered histone 15)
- H2BC17 (H2B clustered histone 17)
- H2BC21 (H2B clustered histone 21)
- H2BC26 (H2B clustered histone 26)
- H2BC3 (H2B clustered histone 3)
- H2BC4 (H2B clustered histone 4)
- H2BC5 (H2B clustered histone 5)
- H2BC9 (H2B clustered histone 9)
- H4C1 (H4 clustered histone 1)
- HJURP (Holliday junction recognition protein)
- ITGB3BP (integrin subunit beta 3 binding protein)
- KNL1 (kinetochore scaffold 1)
- MIS18A (MIS18 kinetochore protein A)
- MIS18BP1 (MIS18 binding protein 1)
- NPM1 (nucleophosmin 1)
- OIP5 (Opa interacting protein 5)
- RBBP4 (RB binding protein 4, chromatin remodeling factor)
- RBBP7 (RB binding protein 7, chromatin remodeling factor)
- RSF1 (remodeling and spacing factor 1)
- RUVBL1 (RuvB like AAA ATPase 1)
- SMARCA5 (SNF2 related chromatin remodeling ATPase 5)
